GSK1220512A
Homo sapiens, Probes & Drugs

Targets (20):
- CAMKK2 (calcium/calmodulin dependent protein kinase kinase 2): inhibitor; biochemical pActivity 5.66
- CLK1 (CDC like kinase 1): inhibitor; biochemical pActivity 6.44
- CLK4 (CDC like kinase 4): inhibitor; biochemical pActivity 6.67
- CSNK1D (casein kinase 1 delta): inhibitor; biochemical pActivity 5.67
- EIF2AK1 (eukaryotic translation initiation factor 2 alpha kinase 1): inhibitor; biochemical pActivity 5.93
- FER (FER tyrosine kinase): inhibitor; biochemical pActivity 6.23
- GAK (cyclin G associated kinase): inhibitor; biochemical pActivity 7.42
- IGF1R (insulin like growth factor 1 receptor): inhibitor; biochemical pActivity 5.96; cellular pActivity 8.16
- INSR (insulin receptor): inhibitor; biochemical pActivity 6.16
- MAPK10 (mitogen-activated protein kinase 10): inhibitor; biochemical pActivity 7.23
- MAPK8 (mitogen-activated protein kinase 8): inhibitor; biochemical pActivity 7.19
- MAPK9 (mitogen-activated protein kinase 9): inhibitor; biochemical pActivity 6.76
- NUAK1 (NUAK family kinase 1): inhibitor; biochemical pActivity 5.86
- PRKD2 (protein kinase D2): inhibitor; biochemical pActivity 5.95
- PRKD3 (protein kinase D3): inhibitor; biochemical pActivity 5.71
- PTK2 (protein tyrosine kinase 2): inhibitor; biochemical pActivity 6.45
- PTK2B (protein tyrosine kinase 2 beta): inhibitor; biochemical pActivity 6.97
- RPS6KA1 (ribosomal protein S6 kinase A1): inhibitor; biochemical pActivity 5.72
- TNK1 (tyrosine kinase non receptor 1): inhibitor; biochemical pActivity 7.35
- TTK (TTK protein kinase): inhibitor; biochemical pActivity 6.98
